Organism: Homo sapiens
Source: Probes & Drugs

Targets (6):
- DNAB: biochemical pActivity 5.34
- KMT2A (lysine methyltransferase 2A): biochemical pActivity 5.5
- L3MBTL1 (L3MBTL histone methyl-lysine binding protein 1): biochemical pActivity 4.75
- POLB (DNA polymerase beta): biochemical pActivity 4.4
- PTPN11 (protein tyrosine phosphatase non-receptor type 11): biochemical pActivity 5.15
- RAD51 (RAD51 recombinase): biochemical pActivity 5.84

Compound: PD228142
